# MP_ABNORMAL_TAURINE_LEVEL

Organism: Mus musculus
Source: MSigDB 2026.2.Mm, Mammalian Phenotype Ontology

anomaly in the amount of taurine, an amino sulfonic acid that is the 2-amino derivative of ethanesulfonic acid; taurine is a naturally occurring amino acid derived from methionine and cysteine metabolism

Members (14):
- Cacna1a (calcium channel, voltage-dependent, P/Q type, alpha 1A subunit)
- Cbs (cystathionine beta-synthase)
- Cdo1 (cysteine dioxygenase 1, cytosolic)
- Cth (cystathionine gamma lyase)
- Dao (D-amino acid oxidase)
- Dclk3 (doublecortin-like kinase 3)
- Htt (huntingtin)
- Kcnj6 (potassium inwardly-rectifying channel, subfamily J, member 6)
- Mocs1 (molybdenum cofactor synthesis 1)
- Ndufa1 (NADH:ubiquinone oxidoreductase subunit A1)
- Rora (RAR-related orphan receptor alpha)
- Slc25a12 (solute carrier family 25 (mitochondrial carrier, Aralar), member 12)
- Slc6a13 (solute carrier family 6 (neurotransmitter transporter, GABA), member 13)
- Slc6a6 (solute carrier family 6 (neurotransmitter transporter, taurine), member 6)

Exact source: MP:0030634
